# CAKI1

Organism: Homo sapiens
Source: Enrichr library NCI-60 Cancer Cell Lines
Set type: genes highly expressed in a cancer cell line relative to other lines
Resource: http://biogps.org/downloads/

Genes (93):
CXCL5, PCTP, MET, POGLUT2, MID1, ATP4A, UFC1, SMAD7, FGFR2, CYTL1, MOXD1, CLTC, SQSTM1, DPY19L1P1, TIAM2, RANBP1, KCNJ8, GLS, MLXIP, CYREN, SDC4, CRISPLD2, HOXA10, ADAM2, BMP5,
P2RX3, TNS3, RBPMS, VIPR2, TOM1L1, SULT1C2, LGALS8, MSR1, HSBP1, ZNF770, FLG, TMCO1, KITLG, HOXA4, EGFL6, LOC729991, PLCB4, ADRA2B, ANXA2P3, XPC, DNAAF11, CDKN1C, ADD1, TLE4, NR2F2,
TBC1D5, TRAM1, IKZF2, TACSTD2, PDZK1IP1, BHMT2, GOLPH3L, SLC16A3, NME5, DENND1B, KRT12, DZIP3, P3H2, TBCE, PRRG1, PROCR, ZFHX4, GNRHR, RNF2, NPLOC4, DHX29, MOSPD1, ZDHHC17, ABCC9, PSMC2,
MMP24, DIAPH3, DEF8, LACTB2, HSPB8, TXNRD2, ATP6V0E1, HELZ, PTPRB, KMO, KCND1, CLSTN2, GFRA1, NPEPPS, TLL2, ZBTB20, TAL1, MAP3K13
